# volvulus

Organism: Homo sapiens
Source: Harmonizome dataset HPO Gene-Disease Associations
Set type: phenotype
Association: gene-phenotype associations by mapping disease genes to disease phenotypes
Measurement: association by data aggregation

Genes (8):
ATRX, CHRM3, DIS3L2, HDAC8, NIPBL, RAD21, SMC1A, SMC3

Link: http://compbio.charite.de/hpoweb/showterm?id=HP:0002580
